# xeroderma pigmentosum group E

Organism: Xenopus tropicalis
Source: Alliance of Genome Resources disease annotations
Evidence codes: IEA electronic annotation

A xeroderma pigmentosum characterized by a mild phenotype that has material basis in homozygous mutation in the DDB2 gene on chromosome 11p11.

Associated genes (1):
- ddb2 (damage-specific DNA binding protein 2): implicated via orthology, IEA based on DDB2 (Hsa), Ddb2 (Mmu)

Identifier: DOID:0110846
Synonyms: Xeroderma Pigmentosum, Complementation Group E; Xeroderma Pigmentosum V; XP5; XPE; XP, Group E
Parent terms: is a xeroderma pigmentosum
